COA4 (Saccharomyces cerevisiae): relations recorded in curated interaction databases

COA4 interacts with CCR4 (BioGRID) [PMID 29158339]; NAB2 (BioGRID) [PMID 19840948]; SAE2 (IntAct) [PMID 16554755]; SLF1 (BioGRID) [PMID 22271760].